Organism: Homo sapiens
Source: Enrichr library Reactome 2022
Set type: genes taking part in a curated pathway
Resource: https://reactome.org/download-data

Genes (92):
CALCA, GNAS, SHH, CALCRL, IHH, WNT3, WNT10A, UCN3, ADCYAP1, ADGRE1, GNG3, GNG10, C1QTNF1, UCN, ADGRE5, CPAMD8, CD55, SCTR, GLP1R, FZD9, GNG8, ADGRE3, UCN2, FZD4, GNG11,
FZD7, PTH2R, GNB5, VIPR1, WNT7B, FZD2, CALCB, GNG7, GNGT1, WNT3A, GNB4, GNG5, ADM, FZD8, GNB1, GNG2, GNG4, CRHR2, PTCH2, WNT16, DHH, GLP2R, PTHLH, CRHR1, GHRHR,
PTCH1, CRH, VIPR2, GCG, WNT9B, SMOX, GNG13, PTRH2, GNGT2, WNT2B, FZD10, WNT9A, PTH2, FZD1, GNB2, ADGRE2, WNT6, GHRH, GNB3, SCT, WNT10B, WNT8A, WNT8B, WNT11, IAPP,
WNT4, CYSLTR2, FZD6, CRHBP, RAMP2, GIPR, ADCYAP1R1, RAMP3, WNT5A, RAMP1, CALCR, PTH1R, GNG12, WNT1, WNT7A, ADM2, WNT2

Set: Class B/2 (Secretin Family Receptors) R-HSA-373080
